Organism: Homo sapiens
Source: Harmonizome dataset GO Biological Process Annotations 2025
Set type: biological process
Association: gene-biological process associations from curated gene annotations
Measurement: association by literature curation

Genes (23):
ATG2A, WIPI2, SNX30, ATG3, ULK1, ATG4C, RB1CC1, ATG13, ATG4D, SNX7, WIPI1, ATG5, ATG2B, ATG7, ULK2, ATG9B, WDR45, ULK3, ATG4A, WDR45B, ATG12, ATG9A, ATG4B

Gene set: nucleophagy
A selective form of autophagy, by which damaged or non-essential parts of the nucleus, or even an entire nucleus is degraded. (Gene Ontology, GO_0044804)
Link: http://amigo.geneontology.org/amigo/term/GO:0044804
